abnormal telomeric DNA separation
Schizosaccharomyces pombe, PomBase single-locus phenotype annotations

A cellular process phenotype observed in the vegetative growth phase of the life cycle in which mitotic sister chromatid separation is abnormal at the telomeric regions. The remainder of the sister chromatids may or may not separate normally.

Identifier: FYPO:0005442
Synonyms: abnormal DNA separation at telomere; abnormal mitotic sister chromatid separation at telomere; abnormal mitotic telomeric DNA separation; abnormal telomere separation; abnormal telomeric DNA separation during mitosis; abnormal telomeric DNA separation during vegetative growth
Parent terms: is a abnormal mitotic sister chromatid separation
Child terms with annotated genes: decreased telomeric DNA separation during anaphase B (1)

Genes whose perturbation gives this phenotype (1):
- ark1 (aurora kinase): ark1-as3 (amino_acid_mutation, Not assayed or wild type, microscopy) PMID:25778919

Further genes annotated to more specific terms (1):
ccq1
